Neurogenesis, Hippocampus
Homo sapiens, ScType database

Tissue: Hippocampus

Expressed markers (7):
- SOX4 (SRY-box transcription factor 4)
- TOP2A (DNA topoisomerase II alpha)
- NEUROD1 (neuronal differentiation 1)
- SOX11 (SRY-box transcription factor 11)
- ASCL1 (achaete-scute family bHLH transcription factor 1)
- IGFBPL1 (insulin like growth factor binding protein like 1)
- HMGB2 (high mobility group box 2)
